Organism: Homo sapiens
Source: DISEASES (Jensen lab), knowledge channel; confidence from 1 to 5

Genes annotated directly: confidence 5, MedlinePlus (12):
GABRG2, CHD2, ALG13, GABRB3, STXBP1, SCN1A, GABRA1, SCN8A, JRK, CACNA1H, DNM1, FOXG1

Term: childhood electroclinical syndrome
An electroclinical syndrome with onset in childhood between one and 12 years of age.
Identifier: DOID:0050704
Parent terms: is a absence epilepsy
Child terms with annotated genes: Lennox-Gastaut syndrome (8); childhood absence epilepsy (5)
